microRNA set: SPRY4-IT1
Species: Homo sapiens
Database: miEAA, NPInter precursor

microRNAs (1):
- hsa-mir-101-1
